# Intestinal Diseases

Organism: Homo sapiens
Source: DisGeNET, all sources
Class: Disease or Syndrome

Score 0.3 or more (8):
SAMD9, CTLA4, DDIT3, MYO5B, NOS2, PPIF, CDCA7, SGO1

Score 0.1 to 0.3 (11):
- MUC2 (mucin 2, oligomeric mucus/gel-forming)
- BCL2 (BCL2 apoptosis regulator)
- CASP3 (caspase 3)
- BAX (BCL2 associated X, apoptosis regulator)
- SOD2 (superoxide dismutase 2)
- ALDH1A2 (aldehyde dehydrogenase 1 family member A2)
- CRTC1 (CREB regulated transcription coactivator 1)
- FOXP3 (forkhead box P3)
- LRRC8D (leucine rich repeat containing 8 VRAC subunit D)
- BARX1 (BARX homeobox 1)
- NOD2 (nucleotide binding oligomerization domain containing 2)

Score below 0.1, mostly text-mined (190):
SLCO2A1, TGM2, CFTR, GCG, IL10, TNF, ACAD8, IL1B, IL17A, MT-CO2, PTGS2, TLR4, MTCO2P12, AHR, CASP1, LRBA, GUSB, HMOX1, IFNG, IL7, IL15, EPCAM, MPO, MUC1, NCAM1,
P2RX7, SI, STAT3, TNFRSF1B, FHL5, ATG16L1, TTC7A, NLRP3, ACTA2, AGT, AKR1B1, ALK, AMBP, ANXA1, AIRE, STS, AVP, B2M, BTD, CAT, CCK, TNFRSF8, CD44, CDKN3, CLDN3,
CRHR1, DAPK3, ACE, DEFB4A, NQO1, DPP4, ATN1, STX2, FDXR, G6PC1, GDNF, GFAP, GH1, CBLIF, GLP1R, FFAR2, GUCA2A, GUCA2B, GZMB, HGF, HLA-G, HSPD1, ID2, IGF1, IL2,
IL4, IL5, IL6, IL12B, IL12RB1, IL13, IL16, ITGB4, KRT1, LCN2, LCT, LMNB1, LTA, LTBR, LTF, LYZ, SMAD2, SMAD3, SMAD7, MATK, RAB8A, MIF, MMP1, MT3, MT-CO1,
MUC5AC, GNE, OPRK1, OPRM1, P2RX1, P2RX3, P2RX4, P2RX5, P2RY1, P2RY2, SERPINE1, ABCB1, PHB1, SERPINA1, PLG, PLIN1, PPARA, PRTN3, PYY, PTGS1, PTPN2, REG1B, BRD2, CCL20, SELENOP,
SLC6A4, SLC9A3, SLC10A2, SOD1, ST14, STAT5B, STX3, STXBP2, ADAM17, PRDX2, TFF3, TGFB1, TNFRSF1A, TP53, HSP90B1, TRPV1, ABCB11, DGAT1, RIPK1, RAB11A, NR1I2, SLC16A4, SLC16A3, P2RX6, CD163,
ADIPOQ, NAPSA, CLCA3P, LPIN2, USH1C, OGA, SCAP, P2RX2, MACF1, IL17B, HPGDS, PYCARD, IL20, ABHD5, KRT20, ANO1, ALG8, EHMT1, REG4, ZGPAT, HSH2D, FOXP2, IL17F, DBA2, LRRK2,
RC3H1, GPBAR1, STH, LINC01193, NPSR1, MIR150, MIR22, MIR342, NPS, ZGLP1, DEFB4B, MICA, P2RX5-TAX1BP3, LINC02210-CRHR1, LINC02605

UMLS: C0021831
